HSPA1B (Homo sapiens): relations recorded in curated interaction databases (part 3 of 3)

HSPA1B interacts with PSMD4 (BioGRID) [PMID 27114451, 32687490]; PSMD6 (BioGRID) [PMID 35831314]; PSMD8 (BioGRID) [PMID 32687490]; PSME1 (BioGRID) [PMID 32687490]; PSME3 (BioGRID) [PMID 32687490, 35831314]; PSME3IP1 (BioGRID) [PMID 32687490]; PSTPIP1 (BioGRID) [PMID 19041431]; PTBP3 (IntAct) [PMID 22575643]; PTEN (BioGRID) [PMID 21532586]; PTGES3 (HPRD) [PMID 9261129, 12077419]; PTGES3L-AARSD1 (BioGRID) [PMID 32687490]; PTGR1 (BioGRID) [PMID 32687490]; PTK2 (BioGRID) [PMID 33961781]; PTK6 (BioGRID) [PMID 31980649]; PTMA (BioGRID/HPRD) [PMID 11310559, 30719818]; PTPN11 (BioGRID) [PMID 35831314]; PTPN12 (BioGRID) [PMID 31980649, 32687490]; PTPN13 (BioGRID) [PMID 33961781]; PTPN23 (BioGRID) [PMID 32687490, 33961781]; PTPRF (BioGRID) [PMID 25458010]; PTRH2 (BioGRID) [PMID 32687490]; PUM1 (BioGRID) [PMID 33961781]; PXN (BioGRID) [PMID 14718530, 31980649]; PYCR2 (BioGRID) [PMID 33957083]; PYGB (BioGRID) [PMID 32687490].
HSPA1B interacts with QARS1 (BioGRID) [PMID 35831314]; QKI (BioGRID) [PMID 33961781]; QRICH1 (BioGRID) [PMID 33961781]; QSER1 (BioGRID) [PMID 33961781]; R3HDM1 (BioGRID) [PMID 33961781]; RAB11A (BioGRID) [PMID 29568061]; RAB11B (BioGRID) [PMID 32687490]; RAB14 (BioGRID) [PMID 32687490]; RAB34 (BioGRID) [PMID 32687490]; RAB35 (BioGRID) [PMID 32687490]; RAB3B (BioGRID) [PMID 34079125]; RAB3IP (IntAct) [PMID 21273506]; RAB7A (BioGRID) [PMID 32687490]; RAB9A (BioGRID) [PMID 29568061]; RABGAP1 (BioGRID) [PMID 32687490]; RAC1 (BioGRID) [PMID 32687490]; RACK1 (BioGRID) [PMID 32687490]; RAD18 (BioGRID) [PMID 27377895, 31076518, 32687490, 33961781]; RAD21 (BioGRID) [PMID 32687490]; RAD23A (IntAct/BioGRID) [PMID 16712842, 32687490]; RAD23B (BioGRID) [PMID 27114451]; RAD50 (IntAct) [PMID 20808282]; RAD52 (IntAct) [PMID 19338310]; RAF1 (BioGRID) [PMID 31980649]; RAI14 (BioGRID) [PMID 32687490].
HSPA1B interacts with RALGAPB (IntAct) [PMID 24814574]; RAN (BioGRID) [PMID 32687490, 35831314]; RANBP1 (BioGRID) [PMID 32687490]; RANBP3 (BioGRID) [PMID 32687490]; RANBP9 (BioGRID) [PMID 34383978]; RANGAP1 (BioGRID) [PMID 32687490]; RAP2B (BioGRID) [PMID 32687490]; RAPGEF2 (IntAct/BioGRID) [PMID 20936779]; RAPGEF6 (BioGRID) [PMID 33961781]; RARA (BioGRID) [PMID 32687490, 34079125]; RARS1 (BioGRID) [PMID 35831314]; RASA1 (BioGRID) [PMID 31980649]; RASAL2 (BioGRID) [PMID 33961781]; RAVER1 (BioGRID) [PMID 33961781]; RBBP4 (HPRD) [PMID 12670868]; RBBP5 (BioGRID) [PMID 31076518]; RBBP7 (HPRD) [PMID 12670868]; RBM11 (BioGRID) [PMID 32687490]; RBM12 (BioGRID) [PMID 33961781]; RBM14 (BioGRID) [PMID 32687490, 35271311]; RBM15 (BioGRID) [PMID 33961781]; RBM17 (BioGRID) [PMID 32687490]; RBM39 (BioGRID) [PMID 28302793, 32687490]; RBM45 (IntAct/BioGRID) [PMID 26979993]; RBMS2 (BioGRID) [PMID 32687490].
HSPA1B interacts with RBMX (BioGRID) [PMID 32687490]; RBP1 (BioGRID) [PMID 32687490]; RBX1 (BioGRID) [PMID 12481031, 30349055, 35831314]; RC3H1 (BioGRID) [PMID 30209976, 33961781]; RC3H2 (BioGRID) [PMID 30209976]; RCC2 (BioGRID) [PMID 32687490]; RCCD1 (BioGRID) [PMID 33961781]; RCL1 (BioGRID) [PMID 32687490]; RCOR1 (BioGRID) [PMID 34709266, 35831314]; RCOR3 (BioGRID) [PMID 35831314]; RDH11 (BioGRID) [PMID 32687490]; RECQL (BioGRID) [PMID 32687490]; RECQL4 (BioGRID) [PMID 29229926, 34921745]; REEP5 (BioGRID) [PMID 34079125]; RELA (BioGRID/HPRD) [PMID 9250404, 24175631, 32687490, 33961781]; REST (BioGRID) [PMID 27976729]; REXO2 (BioGRID) [PMID 32687490]; RFC2 (BioGRID) [PMID 32687490]; RFC4 (BioGRID) [PMID 32687490]; RFC5 (BioGRID) [PMID 32687490]; RHOA (BioGRID/HPRD) [PMID 12490434, 31980649]; RHOF (BioGRID) [PMID 33961781]; RICTOR (IntAct) [PMID 17461779]; RIN3 (IntAct/BioGRID) [PMID 32552912]; RING1 (DIP/HPRD) [PMID 12167701, 20543829].
HSPA1B interacts with RIOK1 (BioGRID) [PMID 21081503]; RIPK1 (BioGRID) [PMID 33961781]; RMDN1 (BioGRID) [PMID 32687490]; RMI1 (BioGRID) [PMID 33961781]; RMND5A (BioGRID) [PMID 29911972]; RNASEH2A (BioGRID) [PMID 33961781]; RNASEL (HPRD) [PMID 12167701]; RNF113A (BioGRID) [PMID 35819319]; RNF167 (BioGRID) [PMID 32687490]; RNF2 (DIP/BioGRID/HPRD) [PMID 12167701, 20543829, 24457600]; RNF207 (BioGRID) [PMID 25281747]; RNF208 (BioGRID) [PMID 31862882]; RNF213 (BioGRID) [PMID 32687490]; RNF25 (BioGRID) [PMID 33961781]; RNF31 (BioGRID) [PMID 27545878, 33961781]; RNF43 (BioGRID) [PMID 35676246]; RNF7 (BioGRID) [PMID 35831314]; RNF8 (BioGRID) [PMID 35831895]; RO60 (BioGRID) [PMID 35831314]; ROCK1 (IntAct/BioGRID) [PMID 21281639, 32687490]; ROR1 (BioGRID) [PMID 35384245]; ROR2 (BioGRID) [PMID 35384245]; ROS1 (BioGRID) [PMID 35384245]; RPL10 (BioGRID) [PMID 32687490]; RPL10A (BioGRID) [PMID 32687490].
HSPA1B interacts with RPL12 (BioGRID) [PMID 32687490]; RPL13A (BioGRID) [PMID 32687490]; RPL18A (BioGRID) [PMID 32687490]; RPL19 (BioGRID) [PMID 32687490]; RPL22 (BioGRID) [PMID 32687490]; RPL23 (BioGRID) [PMID 32687490]; RPL23A (BioGRID) [PMID 32687490]; RPL26 (BioGRID) [PMID 32687490]; RPL27 (BioGRID) [PMID 32687490]; RPL27A (BioGRID) [PMID 32687490]; RPL28 (BioGRID) [PMID 32687490]; RPL35A (BioGRID) [PMID 32687490]; RPL36AL (BioGRID) [PMID 32687490]; RPL38 (BioGRID) [PMID 32687490]; RPL5 (BioGRID/HPRD) [PMID 16263121, 32687490]; RPL7 (HPRD) [PMID 16263121]; RPL9 (BioGRID) [PMID 32687490]; RPL9P7 (BioGRID) [PMID 32687490]; RPL9P8 (BioGRID) [PMID 32687490]; RPLP0 (BioGRID/HPRD) [PMID 16263121, 35831314]; RPN1 (IntAct/BioGRID) [PMID 28877994, 34079125]; RPN2 (BioGRID) [PMID 32687490, 34079125]; RPRD1B (IntAct/BioGRID) [PMID 28877994, 32687490]; RPRD2 (BioGRID) [PMID 33961781]; RPS10 (BioGRID) [PMID 32687490].
HSPA1B interacts with RPS11 (BioGRID) [PMID 32687490]; RPS19 (BioGRID) [PMID 32687490]; RPS20 (BioGRID) [PMID 32687490]; RPS21 (BioGRID) [PMID 32687490]; RPS23 (BioGRID) [PMID 32687490]; RPS24 (BioGRID) [PMID 32687490]; RPS26 (BioGRID) [PMID 32687490]; RPS3 (BioGRID) [PMID 35831314]; RPS3A (BioGRID/HPRD) [PMID 16263121, 35831314]; RPS4X (HPRD) [PMID 16263121]; RPS5 (BioGRID) [PMID 32687490]; RPS6 (HPRD) [PMID 16263121]; RPS6KA1 (BioGRID) [PMID 31980649]; RPS6KA3 (BioGRID) [PMID 31980649]; RPS6KB2 (BioGRID) [PMID 25324306]; RPS7 (BioGRID) [PMID 32687490]; RPS9 (IntAct/BioGRID) [PMID 17461779, 35831314]; RPSA (IntAct/HPRD) [PMID 16263121, 28877994]; RRBP1 (IntAct) [PMID 28877994]; RREB1 (BioGRID) [PMID 35831314]; RRM1 (BioGRID) [PMID 32687490]; RRM2 (BioGRID) [PMID 33961781]; RRM2B (BioGRID) [PMID 32687490]; RRP12 (BioGRID) [PMID 32687490]; RRP1B (IntAct/BioGRID) [PMID 20926688, 32687490].
HSPA1B interacts with RSL1D1 (BioGRID) [PMID 32687490]; RSPRY1 (IntAct) [PMID 28877994]; RTCA (BioGRID) [PMID 32687490]; RTCB (BioGRID) [PMID 32687490]; RTF1 (BioGRID) [PMID 33961781]; RTN4 (BioGRID) [PMID 32687490]; RUFY1 (BioGRID) [PMID 33961781, 36282215]; RUNX1 (BioGRID) [PMID 28533407]; RUVBL1 (IntAct/BioGRID/HPRD) [PMID 12963728, 20808282, 32687490]; RUVBL2 (IntAct/BioGRID/HPRD) [PMID 12963728, 20808282, 32687490]; RYK (BioGRID) [PMID 35384245]; S100A11 (BioGRID) [PMID 32687490]; S100A2 (BioGRID) [PMID 35831314]; S100A8 (BioGRID) [PMID 32687490]; SAE1 (BioGRID) [PMID 25027693]; SAFB (IntAct) [PMID 28877994]; SAP30 (HPRD) [PMID 12670868]; SAP30BP (BioGRID) [PMID 32687490]; SCAMP2 (BioGRID) [PMID 32687490]; SCARB2 (BioGRID) [PMID 32687490]; SCCPDH (BioGRID) [PMID 32687490]; SCFD1 (BioGRID) [PMID 32687490]; SCMH1 (HPRD) [PMID 12167701]; SCYL2 (BioGRID) [PMID 33961781]; SDC4 (IntAct/BioGRID) [PMID 28877994, 32687490].
HSPA1B interacts with SEC13 (IntAct) [PMID 28877994]; SEC16A (BioGRID) [PMID 32687490]; SEC22B (BioGRID) [PMID 32687490]; SEC23A (IntAct) [PMID 28877994]; SEC23B (IntAct) [PMID 28877994]; SEC24C (IntAct) [PMID 28877994]; SEC31A (BioGRID) [PMID 32687490]; SEC61B (BioGRID) [PMID 32687490]; SEH1L (IntAct) [PMID 28877994]; SEMA7A (IntAct) [PMID 28877994]; SENP2 (BioGRID) [PMID 29969578]; SEPHS1 (IntAct) [PMID 28877994]; SEPTIN11 (BioGRID) [PMID 32687490]; SEPTIN2 (IntAct/BioGRID) [PMID 28877994, 32687490]; SEPTIN7 (IntAct) [PMID 28877994]; SEPTIN9 (BioGRID) [PMID 32687490]; SERF2 (HPRD) [PMID 16263121]; SERPINB12 (BioGRID) [PMID 32687490]; SERPINB13 (BioGRID) [PMID 32687490]; SERPINH1 (IntAct) [PMID 28877994]; SET (IntAct/BioGRID/HPRD) [PMID 16212417, 28877994, 32687490]; SETD1A (IntAct/BioGRID) [PMID 28877994, 29474905, 31076518]; SETDB1 (BioGRID) [PMID 32687490]; SF1 (IntAct/BioGRID) [PMID 28877994, 32687490, 33961781]; SF3A1 (BioGRID) [PMID 32687490].
HSPA1B interacts with SF3B1 (BioGRID) [PMID 32687490]; SF3B2 (BioGRID) [PMID 32687490]; SF3B4 (BioGRID) [PMID 32687490]; SF3B6 (BioGRID) [PMID 32687490]; SFPQ (IntAct) [PMID 28877994]; SGCG (IntAct/BioGRID) [PMID 23414517]; SGF29 (IntAct) [PMID 28877994]; SGTA (IntAct/BioGRID) [PMID 28877994, 35543156]; SH2D1B (BioGRID) [PMID 25814554]; SH3BGRL (BioGRID) [PMID 31980649]; SH3GL1 (IntAct) [PMID 28877994]; SH3KBP1 (IntAct/BioGRID) [PMID 28877994, 31980649]; SHC1 (BioGRID) [PMID 19380743, 24189400, 31980649]; SHKBP1 (IntAct) [PMID 28877994]; SHMT2 (BioGRID) [PMID 32687490]; SHTN1 (BioGRID) [PMID 33961781]; SIK1 (HPRD) [PMID 16306228]; SIK2 (BioGRID/HPRD) [PMID 16306228, 33961781]; SIK3 (HPRD) [PMID 16306228]; SIN3A (BioGRID/HPRD) [PMID 12670868, 32687490]; SIN3B (BioGRID/HPRD) [PMID 12670868, 32687490]; SIPA1L3 (IntAct) [PMID 28877994]; SIRPA (BioGRID) [PMID 19299420]; SKA3 (BioGRID) [PMID 32687490, 33961781]; SLBP (IntAct) [PMID 28877994].
HSPA1B interacts with SLC12A3 (BioGRID) [PMID 23482560]; SLC13A1 (BioGRID) [PMID 18407958]; SLC16A1 (BioGRID) [PMID 32687490]; SLC1A4 (BioGRID) [PMID 32687490]; SLC20A1 (BioGRID) [PMID 32687490]; SLC25A11 (BioGRID) [PMID 32687490]; SLC25A3 (BioGRID) [PMID 32687490]; SLC25A5 (HPRD) [PMID 16306228]; SLC27A3 (BioGRID) [PMID 28514442]; SLC2A8 (BioGRID) [PMID 33961781]; SLC34A2 (HPRD) [PMID 15189447]; SLC39A14 (BioGRID) [PMID 32687490]; SLC3A2 (BioGRID) [PMID 32687490]; SLC5A1 (BioGRID/HPRD) [PMID 12082088]; SLC6A4 (BioGRID) [PMID 25202009]; SLC7A5 (BioGRID) [PMID 32687490]; SLK (BioGRID) [PMID 33961781]; SMAD2 (IntAct) [PMID 18729074]; SMAD3 (IntAct) [PMID 18729074]; SMAP1 (BioGRID) [PMID 32687490, 33961781]; SMAP2 (BioGRID) [PMID 33961781]; SMARCA5 (HPRD) [PMID 12167701]; SMARCB1 (IntAct) [PMID 30108113]; SMARCC1 (BioGRID) [PMID 32687490]; SMC4 (BioGRID) [PMID 32687490].
HSPA1B interacts with SMG7 (BioGRID) [PMID 33961781]; SMN1 (IntAct) [PMID 28877994]; SMN2 (IntAct) [PMID 28877994]; SMTN (IntAct) [PMID 28877994]; SMURF1 (BioGRID) [PMID 23184937]; SNAP29 (BioGRID) [PMID 32687490]; SNCA (IntAct/BioGRID) [PMID 19875982, 21985244, 31980649]; SNCB (BioGRID) [PMID 19875982]; SND1 (BioGRID) [PMID 32687490]; SNIP1 (BioGRID) [PMID 30404004]; SNRK (HPRD) [PMID 16306228]; SNRNP70 (IntAct) [PMID 28877994]; SNRPA1 (BioGRID) [PMID 32687490]; SNRPD2 (BioGRID) [PMID 32687490]; SNRPD3 (BioGRID) [PMID 32687490]; SNRPE (BioGRID) [PMID 32687490]; SNW1 (IntAct/BioGRID) [PMID 28877994, 32687490]; SNX1 (BioGRID) [PMID 32687490]; SNX9 (IntAct) [PMID 28877994]; SOCS1 (BioGRID) [PMID 31980649]; SOD1 (IntAct/BioGRID) [PMID 21252941, 32687490]; SON (BioGRID) [PMID 32687490]; SORBS1 (IntAct) [PMID 28877994]; SORBS2 (IntAct) [PMID 28877994]; SOX9 (BioGRID/HPRD) [PMID 11356186].
HSPA1B interacts with SPAG1 (BioGRID) [PMID 32687490, 33961781]; SPART (BioGRID) [PMID 32687490]; SPDL1 (BioGRID) [PMID 30258100]; SPEN (BioGRID) [PMID 33961781]; SPINT1 (IntAct) [PMID 28877994]; SPOP (BioGRID) [PMID 32905556]; SPRTN (BioGRID) [PMID 23042605, 33567341]; SPTAN1 (IntAct/HPRD) [PMID 16263121, 28877994]; SPTBN1 (IntAct) [PMID 28877994]; SQLE (BioGRID) [PMID 32687490]; SQSTM1 (IntAct/BioGRID) [PMID 28877994, 33545068, 34079125]; SRA1 (BioGRID) [PMID 35831314]; SRC (IntAct/BioGRID) [PMID 28877994, 31980649]; SREK1 (BioGRID) [PMID 32687490]; SRP54 (BioGRID) [PMID 32687490]; SRRM1 (BioGRID) [PMID 32687490]; SRRM2 (IntAct/BioGRID) [PMID 16159877, 22939629, 28877994]; SRRT (IntAct) [PMID 28877994]; SRSF1 (IntAct) [PMID 19116412]; SRSF10 (BioGRID) [PMID 32687490]; SRSF2 (BioGRID) [PMID 22939629]; SSB (BioGRID) [PMID 32687490]; SSBP1 (BioGRID) [PMID 32687490]; SSR1 (IntAct/BioGRID) [PMID 28877994, 32687490, 34079125]; SSTR3 (IntAct) [PMID 19071123].
HSPA1B interacts with ST13 (IntAct/BioGRID/HPRD) [PMID 8887650, 23414517, 32687490, 33957083]; STAM (BioGRID) [PMID 33961781]; STAM2 (BioGRID) [PMID 33961781]; STAT1 (BioGRID) [PMID 32687490]; STAU1 (BioGRID) [PMID 23125841, 30948266, 32687490]; STAU2 (BioGRID) [PMID 32687490]; STIP1 (BIND/IntAct/BioGRID/HPRD) [PMID 9261129, 11413142, 12161444, 15782202, 23414517, 24949977 and 6 more]; STK11 (IntAct/BioGRID) [PMID 14676191]; STK38L (IntAct) [PMID 30108113]; STK4 (IntAct) [PMID 23386615]; STOML2 (IntAct/BioGRID) [PMID 22939629, 28877994, 32687490]; STON2 (IntAct) [PMID 28877994]; STT3A (BioGRID) [PMID 32687490]; STUB1 (IntAct/BioGRID/HPRD) [PMID 10330192, 12150907, 16275660, 20618441, 22939629, 23271055 and 10 more]; STXBP4 (BioGRID) [PMID 33961781]; STYK1 (BioGRID) [PMID 35384245]; SUGT1 (BioGRID) [PMID 32687490]; SULT1C4 (IntAct/BioGRID) [PMID 30021884]; SUMO2 (BioGRID) [PMID 19394292, 32687490, 32786267]; SUPT16H (BioGRID) [PMID 32687490]; SUPT5H (BioGRID) [PMID 32687490]; SUPT6H (BioGRID) [PMID 33961781]; SUZ12 (BioGRID) [PMID 24457600]; SWAP70 (BioGRID) [PMID 32687490]; SYNCRIP (IntAct/BioGRID) [PMID 20808282, 35831314].
HSPA1B interacts with SYNE3 (BioGRID) [PMID 34079125]; SYNRG (BioGRID) [PMID 33961781]; TAB1 (BioGRID) [PMID 33961781]; TAB2 (BioGRID) [PMID 33961781]; TACC3 (BioGRID) [PMID 32687490, 33961781]; TAF15 (BioGRID) [PMID 29884807]; TAGLN (BioGRID) [PMID 32687490]; TAGLN2 (BioGRID) [PMID 32687490]; TALDO1 (BioGRID) [PMID 32687490]; TARDBP (BioGRID) [PMID 32687490]; TBC1D5 (BioGRID) [PMID 32687490]; TBCA (BioGRID) [PMID 32687490]; TBCB (BioGRID) [PMID 32687490]; TBCE (BioGRID) [PMID 33961781]; TBL1XR1 (BioGRID) [PMID 32687490]; TBL2 (BioGRID) [PMID 32687490]; TBX3 (BioGRID) [PMID 27684187]; TBX5 (BioGRID) [PMID 35182466]; TCAF1 (BioGRID) [PMID 32687490]; TCEAL4 (BioGRID) [PMID 32687490]; TCERG1 (BioGRID) [PMID 15456888]; TCF20 (BioGRID) [PMID 33961781]; TCOF1 (BioGRID) [PMID 32687490]; TCP1 (HPRD) [PMID 16263121]; TECR (BioGRID) [PMID 32687490].
HSPA1B interacts with TEK (BioGRID) [PMID 35384245]; TELO2 (IntAct) [PMID 20801936]; TERF2IP (IntAct) [PMID 15383534]; TERT (BioGRID) [PMID 20959453]; TET2 (BioGRID) [PMID 29735542]; TFCP2 (BioGRID) [PMID 31501420]; TFG (HPRD) [PMID 16212417]; TGFB1 (BioGRID) [PMID 27684187]; TGM1 (BioGRID) [PMID 32687490]; TGM2 (BioGRID/HPRD) [PMID 16212417, 21988832]; TGOLN2 (BioGRID) [PMID 29568061]; THRAP3 (BioGRID) [PMID 32687490]; THUMPD1 (BioGRID) [PMID 32687490]; TIPRL (BioGRID) [PMID 32687490]; TJP1 (BioGRID) [PMID 32687490]; TK1 (BioGRID) [PMID 32687490]; TLE1 (BioGRID) [PMID 33961781]; TLE2 (BioGRID) [PMID 33961781, 37689310]; TLE4 (BioGRID) [PMID 33961781]; TLN1 (BioGRID) [PMID 32687490, 33961781]; TMED1 (BioGRID) [PMID 32687490]; TMEM109 (BioGRID) [PMID 32687490]; TMPO (BioGRID) [PMID 32687490]; TMX1 (BioGRID) [PMID 32687490]; TNIK (BioGRID) [PMID 33961781].
HSPA1B interacts with TNIP2 (BioGRID) [PMID 27609421]; TNK2 (BioGRID) [PMID 31980649]; TNPO1 (BioGRID) [PMID 32687490]; TNS3 (BioGRID) [PMID 32687490]; TOLLIP (BioGRID) [PMID 33545068]; TOM1 (BioGRID) [PMID 32687490]; TOM1L1 (BioGRID) [PMID 33961781]; TOMM34 (BioGRID) [PMID 32687490]; TOMM70 (IntAct/BioGRID/HPRD) [PMID 12526792, 23414517, 32687490]; TOP2A (BioGRID) [PMID 32687490]; TOR1AIP1 (BioGRID) [PMID 32687490]; TP53 (IntAct/BioGRID/HPRD) [PMID 7811761, 7954368, 8729618, 17184779, 23443559, 25144556 and 3 more]; TP53BP1 (BioGRID) [PMID 29656893, 32687490]; TPD52 (BioGRID) [PMID 32687490]; TPD52L2 (BioGRID) [PMID 32687490, 33961781]; TPI1 (BioGRID) [PMID 32687490]; TPM2 (BioGRID) [PMID 32687490]; TPM3 (HPRD) [PMID 16263121]; TRAF2 (IntAct) [PMID 21527913]; TRAF3IP1 (IntAct/BioGRID) [PMID 20391533]; TRIAP1 (HPRD) [PMID 15735003]; TRIM24 (HPRD) [PMID 12677068]; TRIM25 (BioGRID) [PMID 24399297, 29117863]; TRIM29 (BioGRID) [PMID 26381412]; TRIM31 (BioGRID) [PMID 34650049].
HSPA1B interacts with TRIM32 (BioGRID) [PMID 32687490]; TRIM36 (BioGRID) [PMID 34079125]; TRIM37 (BioGRID) [PMID 33194618]; TRIM38 (IntAct/BioGRID) [PMID 21988832, 23414517]; TRIM67 (BioGRID) [PMID 36215168]; TRIP10 (BioGRID) [PMID 32687490]; TRIP6 (BioGRID) [PMID 32687490]; TRRAP (HPRD) [PMID 12963728]; TSFM (BioGRID) [PMID 32687490]; TSSK6 (IntAct/HPRD) [PMID 15870294]; TTC1 (BioGRID/HPRD) [PMID 14503850, 32687490, 33961781]; TTC28 (BioGRID) [PMID 33961781]; TTI1 (IntAct) [PMID 20801936]; TTI2 (IntAct) [PMID 20801936]; TTN (IntAct/BioGRID) [PMID 23414517]; TTYH3 (BioGRID) [PMID 32687490]; TUBA4A (BioGRID) [PMID 22863883]; TUBB (BioGRID) [PMID 22863883, 32687490]; TUBB4A (BioGRID) [PMID 32687490]; TUBG1 (BioGRID) [PMID 23443559]; TUBGCP2 (BioGRID) [PMID 23443559]; TUBGCP3 (BioGRID) [PMID 23443559]; TUBGCP4 (BioGRID) [PMID 23443559]; TUFM (BioGRID) [PMID 35831314]; TWF1 (BioGRID) [PMID 32687490].
HSPA1B interacts with TWF2 (BioGRID) [PMID 32687490]; TXN (BioGRID) [PMID 35831314]; TXNDC5 (BioGRID) [PMID 32687490]; TXNIP (BioGRID) [PMID 27437069, 31669268]; TXNRD1 (BioGRID) [PMID 32687490]; TYRO3 (BioGRID) [PMID 35384245]; U2AF2 (BioGRID) [PMID 26641092]; UAP1 (BioGRID) [PMID 32687490]; UBA1 (BioGRID/HPRD) [PMID 16263121, 32687490]; UBA5 (BioGRID) [PMID 32687490]; UBA6 (BioGRID) [PMID 32687490]; UBAP2 (BioGRID) [PMID 32687490, 33961781]; UBAP2L (BioGRID) [PMID 32687490]; UBASH3A (BioGRID) [PMID 31659016]; UBASH3B (BioGRID) [PMID 19380743]; UBE2D3 (BioGRID) [PMID 32401531]; UBE2K (BioGRID) [PMID 32687490]; UBE2M (BioGRID) [PMID 28581483, 33961781]; UBE2N (BioGRID) [PMID 32687490]; UBE2O (BioGRID) [PMID 32687490]; UBE2R2 (BioGRID) [PMID 32687490]; UBE2T (BioGRID) [PMID 32687490]; UBE2Z (BioGRID) [PMID 32687490]; UBE3A (BioGRID) [PMID 22645313]; UBL4A (BioGRID) [PMID 23246001].
HSPA1B interacts with UBQLN2 (BioGRID) [PMID 27477512, 30442662, 36423739]; UBR1 (BioGRID) [PMID 32687490]; UBR4 (BioGRID) [PMID 33957083]; UBXN6 (BioGRID) [PMID 22337587]; UCHL3 (BioGRID) [PMID 30559450]; UFL1 (BioGRID) [PMID 32807901]; UFM1 (BioGRID) [PMID 32687490]; UGP2 (BioGRID) [PMID 32687490]; UHRF1 (BioGRID) [PMID 27489107]; UPF1 (BioGRID) [PMID 32687490, 35271311]; UPK1A (BioGRID) [PMID 33961781]; URM1 (DIP) [PMID 19017811]; USO1 (BioGRID) [PMID 32687490]; USP10 (BioGRID) [PMID 32382008]; USP11 (BioGRID) [PMID 31504778, 33567341]; USP14 (BioGRID) [PMID 32687490]; USP19 (BioGRID) [PMID 32687490]; USP24 (BioGRID) [PMID 33961781]; USP43 (BioGRID) [PMID 30135474]; USP5 (BioGRID) [PMID 32687490]; USP50 (BioGRID) [PMID 20930503]; USP9X (BioGRID/HPRD) [PMID 16306228, 32687490]; VARS1 (BioGRID) [PMID 32687490]; VASP (BioGRID) [PMID 32687490]; VAT1 (BioGRID) [PMID 32687490].
HSPA1B interacts with VBP1 (BioGRID) [PMID 32687490]; VCAM1 (IntAct/BioGRID) [PMID 19738201, 22623428]; VCP (BioGRID/HPRD) [PMID 16306228, 23383273, 32687490, 35562734]; VHL (BioGRID) [PMID 14636579]; VIM (BioGRID) [PMID 32687490]; VIRMA (BioGRID) [PMID 29507755]; VPS25 (BioGRID) [PMID 33961781]; VPS26A (BioGRID) [PMID 32687490]; VPS28 (BioGRID) [PMID 32687490]; VPS29 (BioGRID) [PMID 32687490]; VRK3 (BioGRID) [PMID 28927264]; VWCE (BioGRID) [PMID 28514442, 33961781]; WASHC1 (BioGRID) [PMID 33961781]; WBP11 (BioGRID) [PMID 32687490]; WBP2 (BioGRID) [PMID 32687490]; WDHD1 (BioGRID) [PMID 33961781]; WDR1 (BioGRID) [PMID 32687490]; WDR35 (BioGRID) [PMID 33961781]; WDR5 (BioGRID) [PMID 33022573]; WDR6 (HPRD) [PMID 11912194]; WDR76 (BioGRID) [PMID 27248496, 31353912]; WDTC1 (BioGRID) [PMID 37689310]; WNK1 (BioGRID) [PMID 32687490, 33961781]; WNK3 (BioGRID) [PMID 33961781]; WTAP (IntAct/BioGRID) [PMID 29507755].
HSPA1B interacts with WWOX (BioGRID) [PMID 24550385, 32687490]; WWP2 (BioGRID) [PMID 31048545, 33961781]; XAB2 (BioGRID) [PMID 32687490]; XIAP (BioGRID) [PMID 29255093]; XPO1 (HPRD) [PMID 16263121]; XPO7 (BioGRID) [PMID 32687490]; XRCC5 (HPRD) [PMID 16212417]; XRCC6 (BioGRID) [PMID 32687490]; YAP1 (BioGRID) [PMID 27684187, 31501420, 33961781]; YBX1 (IntAct/BioGRID) [PMID 22939629, 25497084, 35831314]; YEATS4 (HPRD) [PMID 12963728]; YES1 (BioGRID) [PMID 31980649]; YIF1A (HPRD) [PMID 12963728]; YKT6 (BioGRID) [PMID 32687490]; YTHDF1 (BioGRID) [PMID 33961781]; YWHAB (IntAct/BioGRID/HPRD) [PMID 11912194, 15324660]; YWHAE (BioGRID/HPRD) [PMID 11912194, 16306228, 17979178]; YWHAG (IntAct/BioGRID/HPRD) [PMID 15324660]; YWHAH (BioGRID) [PMID 32687490]; YWHAQ (IntAct/BioGRID/HPRD) [PMID 15324660, 32687490]; YWHAZ (IntAct/BioGRID/HPRD) [PMID 11912194, 15324660, 16306228, 32687490]; ZBTB18 (IntAct/BioGRID) [PMID 35800763, 36414381]; ZBTB33 (BioGRID) [PMID 32687490]; ZBTB7A (BioGRID) [PMID 26446488]; ZC2HC1A (BioGRID) [PMID 32687490].
HSPA1B interacts with ZC3H11A (BioGRID) [PMID 32687490]; ZC3H15 (BioGRID) [PMID 32687490]; ZC3H18 (BioGRID) [PMID 29298432]; ZC3HAV1 (BioGRID) [PMID 32687490]; ZEB1 (BioGRID) [PMID 34462429]; ZFYVE19 (BioGRID) [PMID 32687490]; ZMYM2 (BioGRID) [PMID 35831314]; ZNF217 (BioGRID) [PMID 35831314]; ZNF318 (BioGRID) [PMID 33961781]; ZNF330 (BioGRID) [PMID 32687490]; ZNF384 (BioGRID) [PMID 32687490]; ZNF503 (BioGRID) [PMID 33961781]; ZNF598 (BioGRID) [PMID 28685749]; ZNF703 (BioGRID) [PMID 33961781]; ZRANB1 (BioGRID) [PMID 35944360]; ZRANB2 (BioGRID) [PMID 32687490]; ZSWIM7 (BioGRID) [PMID 33961781]; ZUP1 (BioGRID) [PMID 29563501]; ZYX (BioGRID) [PMID 32687490].
HSPA1B is in a complex with CTBP1 (CORUM) [PMID 16140033]; DNAJA2 (CORUM) [PMID 14752510]; HDAC1 (CORUM) [PMID 16140033]; HMG20A (CORUM) [PMID 16140033]; HMG20B (CORUM) [PMID 16140033]; HSPA1A (CORUM) [PMID 16140033]; KDM1A (CORUM) [PMID 16140033]; PHF21A (CORUM) [PMID 16140033]; PHF21B (CORUM) [PMID 16140033]; RCOR1 (CORUM) [PMID 16140033]; RCOR3 (CORUM) [PMID 16140033]; RREB1 (CORUM) [PMID 16140033]; ZMYM2 (CORUM) [PMID 16140033]; ZNF217 (CORUM) [PMID 16140033].